Transcription factor: ZFP90 (ZFP90 zinc finger protein)
Species: Homo sapiens
Database: ChEA3 tissue library, retina
Content: genes co-expressed with the factor in samples of this tissue

Co-expressed genes (300):
ZKSCAN2, ZNF711, ULK2, ZSCAN2, RP11-266L9.6, GOLGA6L9, WSB1, YPEL1, MBTD1, SS18L1, RP11-255H23.2, MTMR4, PAFAH1B1, IREB2, TP53BP1, SCML2P2, ZFP1, LYSMD4, DCAF7, ZNF682, ZIK1, NUDT11, ZNF154, RTL5, GPR173,
DACH2, ZNF627, ZNF211, EPX, CASC3, RP11-182J1.14, ZNF551, GOLGA6L4, ADAMTS18, CDH20, IPO5P1, FNBP1L, PARP16, ZNF260, MSL1, TMEM170A, ZNF738, ZNF134, RRN3P1, RP11-835E18.4, SMARCE1, TMEM121B, ZNF737, MTCYBP21, VANGL2,
ZNF610, ZNF528, WDR82, KLHL14, DNMT3B, DPY19L3, ZNF532, PYGO1, SH2D7, ZNF337, CCP110, MYEF2, ZNF397, GOLGA2P7, ZNF664, ZNF763, DCX, RAB28P5, CD24, ZNF137P, POLI, LUC7L, ONECUT2, MSI2, RP11-242D8.2,
MSANTD3-TMEFF1, ZNF160, ASXL3, ZSCAN29, ADNP, DAAM1, ZNF821, MTND6P21, SPAG9, ZIC3, C14orf132, SMAD4, ZMAT1, LRRC37B, TMSB15B, RP5-981L23.2, ZNF781, UBE2Q2P2, ZNF841, GATM, SEZ6L, ZFP30, NOVA2, NUDT21, TTC3,
ZNF417, RSPH14, ZNF776, SLC7A3, ZNF304, PAXBP1, PABPC5, ZNF266, ZNF606, CH17-258A22.4, TSTD2, RAB2B, ZNF708, GTF2IP4, C21orf91, ARK2C, RPAIN, INTS6L, XPR1, SIAH1, CTPS2, SPG11, ZNF22, RBMX, LRCH2,
NPIPA7, SLC25A36, MMD, MARCHF6, LUC7L3, VN1R108P, ZNF84, KIAA0408, SEPTIN3, CEP95, MAGOH2P, TCF12, AC006116.22, PIAS1, ZNF558, STX16-NPEPL1, CENPVL1, RP11-141O19.1, SUGP2, UBTD2, PLCG1, GTF2IP1, LRRC28, TEKT1, ZBTB5,
GRIA2, KLF13, UBXN2B, CBLN2, CBFA2T2, SPIN1, GABPB1, MUM1, RP11-437B10.1, DCTN5, ZC2HC1A, IST1, CACNG4, TRO, HSDL1, DLG3, SPIN3, DCC, MAGED4, ELP2, KIDINS220, PAK5, THOC1, TMSB15A, OGT,
EIF3L, ZNF594, TCEAL7, MAGEE2, TRAPPC13P1, KLHL7, RAB11FIP1P1, DACH1, GREB1L, ZNF286A, ZNF146, TMTC4, NREP, SYNRG, ATAT1, NINL, ZNF559, SETD6, RADX, H1-0, RNF38, NCAN, ZCCHC18, MIS12, USP43,
CCNI, ZNF846, ZNF69, ZNF550, SESTD1, FBXO11, TARS3, CFDP1, DHX40, MEX3A, ZNF227, H2BW2, RP11-420K14.3, ZNF232, VASH2, PCDH19, SEMA6D, WDR48, HMGN2P15, GPRASP3, CELF2, WASF1, ZNF565, HMG20A, ZNF607,
SNN, TSPYL4, HNRNPA3, PARP6, MKS1, CTC-325H20.7, GNG2, ZNF521, RP11-57G22.1, ZNF24, KIAA0753, CTD-3018O17.5, ZNF117, GSTA4, CARD8, CRABP1, SRSF5, STX7, NCBP3, ST8SIA2, TTLL9, MLLT11, ZSCAN26, ZNF778, ZKSCAN1,
BRWD3, CNR1, RBM41, H3-3A, ADCYAP1, ARHGEF7, WDR19, ALPK3, TIA1, BRD7, MAGED4B, RRAGB, ZNF207, TTC28, CTD-2542C24.3, DYNC1LI2, POGZ, FAM217B, SMIM17, JMJD7-PLA2G4B, RNFT1, ZSCAN9, MORF4L1, AC006449.1, AC006449.2,
FMR1, TMEM260, MAPK8, ZBTB33, HNRNPA1, BNIP3P15, TMEM169, RBM5, PATZ1, EIF4A2, RND2, ZFP3, CTD-2224J9.8, CECR2, KIF5C, AHSA2P, BNIP3P9, MEAF6, DNAAF9, INSM1, ZNF45, ZIC2, ARGLU1, MIB1, MARF1
